Gene set: 15867264-Table2
Species: Homo sapiens
Database: Harmonizome dataset GeneSigDB Published Gene Signatures
Study: PMID:15867264
Link: http://genesigdb.org/genesigdb/signaturedetail.jsp?signatureId=15867264-Table2
Set type: PubMedID
Association: gene-PubMedID associations by PubMedID of publication reporting gene signature
Measurement: association by data aggregation

Genes (35):
- CEBPB (CCAAT enhancer binding protein beta)
- CRABP2 (cellular retinoic acid binding protein 2)
- CXCL8 (C-X-C motif chemokine ligand 8)
- DHRS9 (dehydrogenase/reductase 9)
- EVX1 (even-skipped homeobox 1)
- FOSL1 (FOS like 1, AP-1 transcription factor subunit)
- GPRC5A (G protein-coupled receptor class C group 5 member A)
- HBEGF (heparin binding EGF like growth factor)
- HOXA5 (homeobox A5)
- HOXB1 (homeobox B1)
- HOXB2 (homeobox B2)
- HOXB5 (homeobox B5)
- HOXB6 (homeobox B6)
- HOXC6 (homeobox C6)
- HOXD3 (homeobox D3)
- HOXD8 (homeobox D8)
- ID1 (inhibitor of DNA binding 1)
- IFIT5 (interferon induced protein with tetratricopeptide repeats 5)
- LAMB1 (laminin subunit beta 1)
- MMP9 (matrix metallopeptidase 9)
- MUC4 (mucin 4, cell surface associated)
- NOL7 (nucleolar protein 7)
- PLAAT4 (phospholipase A and acyltransferase 4)
- PLAUR (plasminogen activator, urokinase receptor)
- RARA (retinoic acid receptor alpha)
- RARG (retinoic acid receptor gamma)
- RARRES1 (retinoic acid receptor responder 1)
- RARRES2 (retinoic acid receptor responder 2)
- RBP1 (retinol binding protein 1)
- RXRA (retinoid X receptor alpha)
- S100P (S100 calcium binding protein P)
- STRA6 (signaling receptor and transporter of retinol STRA6)
- TGM2 (transglutaminase 2)
- TNFAIP2 (TNF alpha induced protein 2)
- ZBTB16 (zinc finger and BTB domain containing 16)
